# positive regulation of protein binding

Organism: Mus musculus
Source: Gene Ontology annotations
Aspect: biological process
Evidence codes: IDA direct assay; ISS sequence or structural similarity

Any process that activates or increases the frequency, rate or extent of protein binding.

Genes annotated directly (5):
- Agrn (agrin): involved in, IDA (has input Lrp4; has input Musk) PMID:21969364
- Nvl (nuclear VCP-like): involved in, ISS
- Rapgef2 (Rap guanine nucleotide exchange factor (GEF) 2): involved in, IDA PMID:23800469
- Trim21 (tripartite motif-containing 21): involved in, ISS
- Usp9x (ubiquitin specific peptidase 9, X chromosome): involved in, ISS

Identifier: GO:0032092
Synonyms: up regulation of protein binding; up-regulation of protein binding; upregulation of protein binding
Parent terms: is a regulation of protein binding; is a positive regulation of binding
